Organism: Escherichia coli K-12
Source: Gene Ontology annotations
Aspect: molecular function
Evidence codes: IBA biological aspect of ancestor; IDA direct assay; IMP mutant phenotype

Genes annotated directly (1):
- acpP: enables, IMP PMID:12057197; IDA PMID:15459190; IBA

GO term: acyl binding
Binding to an acyl group, any group formally derived by removal of the hydroxyl group from the acid function of a carboxylic acid.
Identifier: GO:0000035
Parent terms: is a small molecule binding
